Gene list: Agricultural Workers' Diseases
Species: Homo sapiens
Database: Harmonizome dataset HuGE Navigator Gene-Phenotype Associations
Set type: phenotype
Association: gene-phenotype associations by automated GWAS curation
Measurement: genetic association by text-mining

Genes (9):
- CD14 (CD14 molecule)
- HLA-DQA1 (major histocompatibility complex, class II, DQ alpha 1)
- HLA-DQB1 (major histocompatibility complex, class II, DQ beta 1)
- HLA-DRB1 (major histocompatibility complex, class II, DR beta 1)
- NQO1 (NAD(P)H quinone dehydrogenase 1)
- PON1 (paraoxonase 1)
- SOD2 (superoxide dismutase 2)
- TLR2 (toll like receptor 2)
- TLR4 (toll like receptor 4)
